Organism: Homo sapiens
Source: CellMarker 2.0
Tissue: Thymus
Condition: normal

Marker genes (4):
- ACTA2 (actin alpha 2, smooth muscle): experiment (PMID 32079746)
- RGS5 (regulator of G protein signaling 5): experiment (PMID 32079746)
- PDGFRB (platelet derived growth factor receptor beta): experiment (PMID 32079746)
- FBN1 (fibrillin 1): experiment (PMID 32079746)

Cell type: Vascular smooth muscle cell(VSMC), Thymus
Cell Ontology: CL:0000359
Papers: A cell atlas of human thymic development defines T cell repertoire formation. Science (New York, N.Y.) 2020 (PMID 32079746)
